Organism: Sus scrofa
Source: TISSUES (Jensen lab), experiments channel; confidence from 1 to 5 (part 1 of 3)
Aspect: BrendaTissueOBO

Genes annotated directly: confidence 0, Array (3532):
GLA, LOC396787, PDIK1L, PJA1, LRRC4, RNF222, LRRCC1, TINAGL1, ARF3, CD19, SEC11C, SLC4A11, RAPGEF4, HNMT, PPM1E, TRAF5, RASA3, ZC3H12B, NOS2, PLA2G4A, CENPE, WNT2, LOC100524737, STEAP4, ZNF777,
PLXNB1, ZNF839, NPAS3, PARD6G, TAF4B, A0A5G2RFA1_PIG, DPYD, VPS11, FBXO40, DIS3, LOC100152710, MRPS11, NARS2, ZUP1, ZCCHC8, SENP2, PTPRB, SYN1, ZNF655, CENPA, FGGY, SERPINB8, CDKN3, PRSS16, PHTF1,
MYH15, NFKBIA, PIGH, MAST4, RELL1, ALOX5, TRIM4, PLPP2, NEU1, KRT15, ZNF25, DTX3L, ADAM23, PEX6, PEF1, SCG5, SPNS1, TNFRSF18, FBXO22, FLVCR1, ESR2, MIRLET7A-1, SYT13, PUS7L, LIMK1,
PXYLP1, TRPS1, COMMD3, BPHL, CEP70, SNUPN, DNAJB4, HTR2A, GNB3, NOC3L, UBR7, MLLT11, C12orf65, NEK3, PSD, F1S1H9_PIG, CISD3, URB2, RRN3, GALNT5, MRPS5, HLF, XYLB, LGALS4, MAT2B,
MT1A, CHDH, TRAPPC14, ROBO4, SWT1, HCRT, CCN4, ACOT8, PARVG, ZNF2, NDUFB11, DPP4, UBE2O, SNAP91, HOMER2, RGS12, CD79B, GRIPAP1, HSD11B1L, WRNIP1, LNX2, ENGASE, A0A287ANG8_PIG, TMEM204, GUCY2D,
HENMT1, IL25, COX18, PDLIM3, EPHA8, RGS1, SGK3, STRA6, HACL1, RGS10, NR2C2AP, ANGPTL7, ZIC1, SCCPDH, DUSP4, LOC100624109-2, FGG, CEP104, PPM1J, PCLO, ASB8, SORD, IL1A, BCL6B, NT5M,
FRMD4B, CAP2, TUBGCP5, HSPBAP1, CIT, CDIP1, FAM149B1, CEP76, PIKFYVE, STAG3, MED8, NUDT13, HAVCR1, UNC45A, TMUB2, SLFNL1, SPSB4, PSEN2, HINT3, BICD2, ssc-miR-28-5p, AVP, TMEM65, CLASRP, OR10A4,
NDOR1, SMIM19, ANAPC11, COL13A1, CPT2, INSYN2A, ALDH5A1, RERG, PPARA, PHF13, ABHD5, SLC20A2, BPIFB2, CCDC170, SH3GL2, DDX56, CHAF1B, MINDY4, SESN2, C4orf46, RFX5, STK26, KYNU, LOC110259265, PPP2R5A,
GASK1B, NICOL1, CCT8L2, GLI4, SCYL3, G2E3, XRCC1, TCF23, NGB, THTPA, STYXL1, METTL24, CIITA, LRRC45, IKBKE, STK25, BCDIN3D, TRAPPC2B, TRIB1, RAB27A, RCC1L, TMEM120B, C1orf210, WRAP53, ELMOD3,
TRAPPC11, VDR, ZNF689, NCKIPSD, HMGXB3, EXOG, ACKR2, SLC16A13, NUF2, PCDH19, DSE, ZNF18, ANKRD42, SLC35H1, AGAP1, WNT7A, I3LBW9_PIG, LRIT2, HS3ST3A1, SUMF1, PRF1, POLL, LIN37, ADORA2A, DNAI3,
GOPC, ZNF81, SAG, PRR35, CACNA2D2, PDK1, ATP6V1H, C1orf131, ANKH, PLAAT3, LANCL1, GGT1, DYNLT3, HSD17B7, LINGO1, GZMM, DHCR7, GPR176, ZNF76, DPH6, RELCH, NGDN, PALB2, DUSP5, PNPLA8,
RBM24, INPP5D, RARG, CD2BP2, CCDC9, PAQR3, GADD45G, SMARCE1, PIR, TM6SF1, MARVELD3, LOC100622424, SRPX2, MOK, PPM1G, CDK3, RRM2B, ABHD3, GPR108, DZIP3, POP4, CAND2, CECR2, KCNG2, MEPCE,
POLR3C, GORAB, AMHR2, OAZ2, MAGI1, LGALS3, POLR3F, C2CD3, I3LND9_PIG, SFRP2, LRP3, DBP, GGNBP2, SDR42E1, CTBP2, ACSM5, ADRB1, ARHGEF40, MCCD1, CBX2, RPL22L1, HFM1, HPSE2, KLHDC2, ALDH1L1,
TRIM14, GABRP, INPP5J, CIDEA, PPP1R36, POLD1, DDX4, LMNA, UBIAD1, LSR, ADGRG6, RASD1, GCKR, NOP9, XRCC2, MARK4, TOPORS, MAGEL2, CCNQ, PNOC, NDUFS1, PRKAG3, FJX1, BACH1, HERC6,
RCL1, SLC5A6, KISS1, LOC102161654, DNAJC17, ZNF277, CAMKK1, EMILIN2, GALNT9, ZNF711, PCGF1, PIK3R4, SORCS2, CCDC12, CRTC3, MTOR, CEP135, RIMS1, NMT2, ARHGEF25, RSPO2, PLEKHG5, PFKFB2, DDIAS, GPR52,
LIPM, TSPO2, LRRC73, CDS1, NEXN, MR1, SLC5A8, HMX2, EXOSC3, RWDD1, ABCG8, IGSF8, STARD10, PIEZO2, VENTX, TSFM, SPDL1, USP47, ZFP92, GNB1L, STAMBP, VIL1, BCOR, KLHDC8A, C3orf18,
PRSS55, MYD88, ATP5ME, RAB11FIP3, RAI2, CPNE4, ZC3HC1, FLNC, OSGIN2, MRPS14, ZNF182, LRIT1, DUSP28, FANCI, TXNRD2, ROR2, ABCF2, BCL11A, SMPD3, RASGEF1B, MRPS30, CCDC33, ADCK1, MCUR1, SLC16A10,
NUDT5, PLXDC1, OIT3, LOC100157955, LOC100514282, ATP6V0A4, SLC46A2, SMURF1, DPY19L4, BCAP29, MKS1, A0A287BKK9_PIG, F1RXJ8_PIG, STX4, SEC31B, SSRP1, GBE1, KIF27, PTCRA, FAM234B, RCHY1, NAGPA, VWF, GARS1, ZER1,
HSF1, GSE1, CCDC60, IFT38, SNRNP35, TMEM242, MAP3K8, PDZRN3, HECTD4, FXN, QPCTL, RNF141, SGPP2, CD247, HMOX2, C1orf115, CCDC24, ISX, DPT, LOC100520342, LRRC1, CD36, GALP, A0A5G2QGQ9_PIG, TMEM145,
GPD1L, NRIP2, PPP1R9B, TGS1, IL7, DAPK1, PRPH, ZMAT3, RAD51B, SLC22A15, TPT1, EFNA4, GAN, PPP4R4, MAGEB18, FBXL18, PAEP, CRYL1, AP2S1, ARHGDIB, PIDD1, EMC8, CMKLR2, JPH1, SPMI,
CD3D, DRAXIN, CLEC3B, E2F5, IZUMO1R, PMS1, CDC34, EXOC3L1, KIAA1328, NEK8, TRIM72, NEURL1B, ST3GAL1, TBC1D32, ABCC3, NEK2, GRIN2A, INTS2, SDR39U1, VAMP1, FOXL1, LOC100624131, RDH14, EFR3B, SSX2IP,
ETV1, DENR, PCSK2, LONRF1, DDRGK1, PDE12, NPTX2, F12, SYT11, SRCIN1, ZC3H12C, IL22RA1, SUV39H1, ATP10A, MLST8, ADI1, TUBGCP6, CORO6, GFOD1, SLC5A4, SASH3, P2RY14, GARIN5A, UPK2, MAN2C1,
CHPF, GRIK5, ZW10, SNTA1, VGLL4, SLC35F1, MMACHC, KATNB1, STK10, HECA, YKT6, TRIM35, RPS6KA5, RAB35, DBNL, DISP3, RBM41, KATNIP, ZPR1, RNF125, RNPEPL1, CHRD, DACT1, TMEM117, GTPBP2,
IMPDH1, IQCC, UBOX5, CAVIN4, DTX1, SLCO2B1, EXOSC1, CACNA1G, MSI1, CARHSP1, SLC45A1, NDC80, RIPK1, DSG2, LLPH, PHYKPL, KCNK15, OTUD7B, CEP290, AEN, ELAPOR2, PRR19, NUP42, UNC13B, TLE1,
GRB10, SRM, MIR95, INO80E, RUMY1, MOB3C, DARS2, ZNF622, DDN, UACA, CEP131, CACNB1, WFDC3, GZMB, NIM1K, PDE9A, WNT5B, FOXB1, CHST12, TMEM168, WDR12, RHBDD3, EED, MRPS35, ARPC3,
RAB34, TMEM52, VEGFC, TXNRD3, CLEC7A, C15orf48, CHCHD4, TBX15, DDX31, FANCG, SPOCK2, JMJD6, XPO4, FA2H, POLR1E, STRA8, PITX3, C2, CADM2, KRT75, PROM2, LOC100153094, HOXD10, ODAD4, RPAP3,
F10, AASDHPPT, SPTB, EID1, GOLGB1, GFRA4, UTP6, EMILIN1, ARID3B, GNL1, SUN1, PSMA5, POLE, ZFAND2A, MKRN2, INTS10, ZNF79, SOCS6, NTN5, SLC31A2, GRHL2, AASS, RNF167, FES, CHMP1A,
SLCO5A1, TTC5, TOR1AIP2, RAF1, SPAG8, ERO1B, C3H2orf42, PWWP3A, SLC39A11, DHX29, ZSWIM5, CNNM4, ST8SIA1, ASNSD1, ARRDC3, FASTKD3, YIF1B, TMEM114, EXO1, PPP2R5D, CNP, TMEM102, C8G, ZDHHC1, CHAD,
HOXD3, IL33, OTULIN, UNC5A, LOC100736743, PRICKLE3, LRIF1, GOLGA2, BTG4, RINL, SLC26A1, PRSS56, BCAR3, GATA5, GNPDA2, ARHGAP36, MPC2, CXorf38, SEMA6C, POU2AF1, ZNF428, PAAF1, TCF15, FLYWCH1, BIVM,
GARIN1A, JCHAIN, DTX3, SCN8A, FXYD3, BNC1, A0A287B8J8_PIG, EFHD1, NEMP2, SLC16A7, SLC3A1, ERN1, PI16, RNF151, SPTY2D1, SGSM1, FAM169A, KLHDC7B, ssc-miR-365-3p, MAP6, LIN7B, SAMD5, CDCP1, CD8A, TYRO3,
F1S975_PIG, TDP2, NDUFAF2, SNRPC, BZW2, ERCC4, DNAJB3, TNFRSF17, RAP1GAP, IQUB, FBP1, RANGRF, KDM6B, GAREM1, WDR3, IL18R1, SLC67A2, MIR362, EFNA1, PPME1, WWC2, VPS54, LOC100158011, ZFYVE26, VCPIP1,
TFPI, PIF1, SMAD6, PUS7, DUSP3, GTF2H3, ANGEL2, SERAC1, ADPRS, ssc-miR-545-3p, MAEL, ADAM11, KIF20B, BEX1, CDH6, NCALD, ST6GALNAC6, FBXW8, TENT4A, IGF2BP2, ATG2A, ITIH2, AIG1, SPRY2, GCC1,
FOXR1, MAP9, ELAVL2, PLEKHA2, XRCC3, ANGPT4, STK32A, FFAR4, THAP4, GGH, CLDN8, TRIM26, LETM2, SP6, KIF3B, ZSWIM8, SIGIRR, FLOT2, GPR63, PRPF40B, IZUMO2, COMMD2, VWA2, TBC1D2B, ZDHHC14,
NSMAF, KTI12, KBTBD3, USP54, CLDN10, SLC25A22, NDUFS5, DNAJC21, PLPP7, SLTM, SEMA3B, IQSEC3, DBNDD1, SLC9B1, SERINC2, CDR2L, MRPS24, STYX, ITIH4, SNX25, SELP, SNRNP48, TMEM184A, CD248, MELK,
DENND2A, GANC, SOX9, BCCIP, PPP3R1, UBA5, SLC24A1, TMEM109, C4orf33, MYLIP, LY75, MAGOHB, GATA2, SUGT1, SGSM2, CACNG6, LOC100625662, COX10, PLAC8, TCP11L2, DNAAF2, GLE1, FUBP3, HOXB6, CLYBL,
P3H3, ACOT13, RAB27B, APEX2, UPB1, SKOR2, MEGF8, ORAI2, CRTAP, RRH, CHD1, CLEC19A, KRTCAP3, MIR551A, PLLP, PCYT1B, ATG9B, RNF144B, IFNE, ASL, AGTRAP, SNX20, PRDM12, GNRHR2, EFNA5,
NT5E, PTCD3, ISG20L2, ZNF451, OTULINL, GSTZ1, DIS3L, MYRIP, LOC100522130, KMT2B, USP21, TCHHL1, MINDY3, RTRAF, HPRT1, ARHGAP23, LSM11, SMIM8, MRPS18A, CORIN, ABHD1, IL2RG, SOSTDC1, ZRANB3, BRMS1L,
ZFYVE27, CSF2, EME1, SLA-DMB, GK5, PLIN3, GPR183, SLC24A2, KLHDC9, CFAP65, ANKRD13B, POLR3GL, ASPM, TOMM20L, SACK1D, CCSAP, ARHGAP45, HMGB3, SHE, CDH23, VPS33A, OLFM3, LBP, SPRYD4, LOC100625897,
F1SF13_PIG, COPS7A, PPP1R8, IGF2BP1, STEAP1, CCDC17, COLEC10, LOC100520329, SCRN1, TATDN1, F1S1S3_PIG, PCSK4, GAL3ST1, CIAPIN1, SEMA4C, PANK1, ZKSCAN4, PRRC2B, PPP2R3A, HINT1, LOC100156904, SCNN1A, SLC25A25, MACO1, ZBTB3,
POU3F4, ST6GALNAC4, TENT5B, LOC110255360, CSNK1G2, THAP3, TMEM8B, PLCD3, TMEM26, PTPRJ, KIF18B, GPR83, TOX3, HYPK, RNF214, GRHPR, DARS1, GGT7, DNAL1, HMGN3, DLD, ASAH2, CCR10, TPBG, GMDS,
ZBTB2, S100A14, SORBS3, BPIFA1, INF2, INPP1, PLCD4, DMXL1, NRG4, DSN1, MME, DCAF11, SH2D3C, SOAT1, GPRASP2, UPTI, THG1L, DYNC2I1, USP11, SRD5A1, NRIP3, STXBP6, CES3, AGTR2, NSUN5,
SCAMP5, PPP2R2C, FAM131C, APOOL, RITA1, SARNP, ATXN7L3, SH3BGRL2, EXO5, LITAF, CRY1, PLD2, MMP23, SF3B6, RASSF10, ACADS, MIDEAS, DAP3, BLM, IYD, COG2, STK17A, ZIC3, C1RL, ANKS3,
CXXC5, ANKS6, CCDC22, ADAP2, CHAC1, ATL3, PRKCH, TTR, CDK11, CAMSAP2, EML5, LOC100513362, ECHDC3, ADSS2, ZNF697, PXDN, BAG1, MID2, PCDH1, TRAPPC12, CDCA4, TTC8, C19orf54, HYKK, SYNDIG1L,
P2RX4, CASP6, KMT5A, TICRR, FDXACB1, ALG14, ZBTB8A, LDLRAD1, MRPS31, XCR1, TRMT9B, NPLOC4, S100PBP, CPXM2, IRGQ, ZNF146, NFATC2IP, TBCCD1, HAS2, URGCP, PLEKHA5, ELOVL4, PFKFB1, LHX6, DPF1,
UBE2QL1, QRFP, NEURL4, FAM193A, PDGFA, SHOX2, FBXO24, APBB1, SLC25A13, RAD52, WWC1, LOC100514860, ADAMTS15, ANKRD60, CERT1, OAS1, NKX2-4, ABL2, CCL4, DUOX1, TUB, ORAI1, NDUFB1, CASS4, PGLYRP1,
TMEM192, ZCRB1, SIPA1L2, A0A5G2R693_PIG, BAMBI, HHIPL1, DIPK1B, GRK7, WNT9B, ERCC6, CADM3, PRAP1, LDLRAD2, NMUR1, LIMCH1, VTI1B, JADE1, LAMA3, TMEM178B, INTS11, SLC26A5, A0A5G2QE41_PIG, PRRG2, HDAC8, EIF2AK1,
GON7, LOC100517129, PNO1, CRACD, TMEM198, SLC1A7, TULP3, KCND3, TCEANC2, TP53I13, DYRK2, RHBDF1, TTC4, CACNA2D4, RASGRP1, PAQR6, CLEC14A, LOC100516511, KLC4, HNF1A, LOC100517649, ELOVL1, CNDP1, NUP107, PDE11A,
SLC4A7, EXD3, HNF1B, TRIM25, EMILIN3, ALKBH8, LOC100154042, LINS1, LOC100511891, SLC45A2, BLTP2, HMX3, B9D2, DDX55, ODF2L, PRDM10, MGAT3, NKX2-8, ESM1, BID, DPP3, RPS27L, OASL, SCN3A, HMGCL,
AGPAT5, RP1L1, FBXO4, NDUFB9, GDF11, TIMM10B, EIF4E2, LETM1, KRIT1, MYH7B, NME3, ITPR3, AP4B1, ESPL1, KDM3A, CACNA1I, RNF157, DGKE, OSBPL7, NKX3-1, DNAJB14, CLCN5, TANGO2, BBS12, MYCN,
LOC100626318, E2F1, CLIP2, KDM7A, AZIN2, NDUFAF7, VPS16, MIR196A-2, STXBP5, TAF8, ASB15, CBX8, A0A287BQ31_PIG, B3GAT2, DNAJC28, UPF2, A0A5G2R0J5_PIG, PML, NIP7, ADAMTS19, GTF3C6, PGAM2, PTH1R, SLC44A3, ADAMTSL4,
FCSK, FOXRED2, SV2B, SLC25A32, RAB11FIP4, DYM, CREB3L4, KIFC3, SMARCD2, CTCFL, CMTM5, CCDC66, RAB4A, RNASEH1, FRMD8, KCNG4, OR51E1, CEBPA, HK3, PPIP5K1, ASPN, KCNJ2, PAK6, STOX1, PTPN18,
TYW3, ST6GAL2, ADAMTS12, COQ8A, RMP64, CYP7B1, USP18, ARHGAP44, SHROOM3, ZNF438, RAC2, C1orf56, WNT4, SFT2D3, PTGES3, ENHO, RPRD1A, AP4S1, CDC14A, PAPPA2, ABCA3, SDAD1, FBXO39, MRPS18B, F1SSN1_PIG,
CYP21A1, MTMR11, MTMR9, PIN1, CEACAM16, SRRD, TGM3, GTF2H2C, AGAP2, AOC1, TPK1, A0A5G2QZ01_PIG, I3LM43_PIG, APOBEC3B, DNAAF8, NOX4, MCM3, TMEM100, IGF2BP3, AVPR2, MTFR1, CD44, FKBP7, CNOT6, IFT56,
CLIP3, DNAJB12, ZNF484, TDRD1, WDCP, UBASH3B, ISM2, GRAMD2B, CALY, PCGF3, SEMA4F, C4H1orf52, RNF122, LRRC8C, KRT82, HPD, ZNF449, SCNN1D, MYO18B, HOXB5, WBP2, CYP2W1, UBE2U, BNIPL, MAIP1,
ALDH16A1, CHRNB1, NR3C1, TRDN, C12orf10, SPATA20, ROGDI, BMPER, SAMD14, SPG21, MICAL1, ZNF648, CFAP36, NKIRAS2, LIF, BCL10, CRELD2, BLVRA, SLC25A20, MARCHF8, NCKAP1L, RPAP1, NSUN3, ssc-miR-296-5p, FAM89A,
SOST, MREG, TLE3, IKBKG, FNTB, NRROS, TLCD3B, DRP2, DGAT1, OR4K2, PHC1, TMEM255B, COL9A2, FRG1, CELA2, CRYGN, KCNK12, MORN2, ANKZF1, PYGB, FLT3, CYP4A24, TMEM126B, MIR146B, SLC66A1,
MICALL1, DHX58, ORC1, COP1, PFDN6, CDC40, CASR, DNAH9, EVC, ABHD18, PDYN, LCK, MON1B, TMEM101, APOE, AS3MT, ZSWIM1, LMBR1L, FUOM, PNLIP, A0A5G2QKY7_PIG, IGSF9, TASOR2, COX7A2, PKN3,
SLC35E2, CDH7, MCHR1, MMGT1, SNAP29, KCNJ14, TACO1, CGREF1, TAF12, NR1H4, ACTR5, FAS, PDP2, LOC100524873, LOC100521877, ZNF268, TRIM59, IFT74, CBX1, SCUBE3, SEC13, SLC4A1AP, CYB5R1, NELFA, ZNF541,
FAM117A, NUP93, MIER1, EIF1B, POLR3E, COLQ, MSH2, RNF182, ZNF831, PHYHD1, NDUFB4, CFAP70, ARSJ, RIMKLA, CNTN4, FMN2, TSR3, ALG2, FOXA2, SDC1, MEOX1, CSTF2, SLC38A10, TRMT2B, C17orf80,
DIO2, MALT1, PELO, TTF2, TMEM243, PLEKHA4, SETD9, LRRC57, NT5DC3, GLCE, SLC35F6, INTS13, IPO8, MTMR14, CCNJL, FZD6, B3GALT2, CYP2J34, LOC100626147, ENTR1, GRIP1, SLC25A47, ACVR2A, TSPAN6, XPA,
TMEM170B, SMS, CELF1, CCDC92, NLRP9, TSPAN9, MMP11, C19orf12, FTSJ1, MPI, SCO2, ACSL1, AP1S1, KCNQ5, TMEM222, ERI2, ALAS2, TSPAN13, THAP7, TELO2, MOS, SCAND1, FBXO25, TSSK4, WNT1,
LOC100515551, XYLT2, UBE2G2, A0A286ZW56_PIG, WDR27, UNKL, NUDT1, MIR2411, IFFO1, KSR1, IGSF1, ZNF143, RMI1, ATP5MK, DISP2, GNL3, GPX2, TP53, GCC2, PMEPA1, SH3GL3, PRMT9, KLHL25, SNX33, GGPS1,
ZNF7, HELQ, TPPP, TUFM, NIT2, LYPD1, TMEM270, UBE2J2, POLR1B, IL10RA, VPS52, TRABD, CNTFR, PIP4K2C, RUVBL2, MIR1285, FAM78B, PTCD2, NPL, CCKBR, WAP, SBF1, RASSF1, PTPRE, GAS2,
P2RX2, ADRA2A, ABHD17C, GPRC5C, BICRA, PAQR4, NDUFA3, LYN, ITGB3, NSMCE4A, MRPL2, BMI1, KNDC1, TIGAR, DENND4B, LOC100158167, COL8A2, RPA2, POSTN, PITX2, BCAS4, NDUFA10, PPP6R3, LOC110258131, SERPIND1,
BIN3, LOC100152206, GPR19, SPATA13, USB1, DGKZ, JMJD7, OTC, PHF10, PITRM1, C15H2orf69, COL8A1, TIAM1, CEP85L, SELENOT, SLC26A7, A0A5G2R0P8_PIG, A0A287ATV8_PIG, GPRIN1, ADRA1B, SIRAL2, KIAA0754, IMPA1, LOC100124654, EDARADD,
MEMO1, RNF121, TMEM140, CCDC107, CCN3, MIR187, WDHD1, OSBP2, FOXL2, GDAP2, ALKBH4, PRKD2, LOC100513868, PRKAG2, LOC100152940, DHX30, GJD2, IFIT2, PCYOX1L, MEOX2, NME2, CCDC74B, FANCD2, L3MBTL3, PPRC1,
KLHL20, HACD4, SEZ6L, TSNAX, C8orf34, KRT10, VIPR1, YDJC, IER3IP1, SPRTN, CHM, LIMS2, POMT1, CLK3, CALCR, DUS1L, SLC66A3, POLB, EVI2B, IRAK2, IVL, NCAPH2, LOC102158088, IFI35, MYT1L,
CSF3, LOC100154757, VPS13A, LOC100520992, LRP12, MRPL35, ADHFE1, HIVEP2, PTGR1, USP19, CNIH3, WDR24, SLC11A1, LOC100738739, ZNF354B, MCM10, BRINP2, ULK2, DSG1, LOC100156062, LOC100153366, FAM81A, ACAD11, ZWILCH, NKIRAS1,
PIMREG, NPHP3, DRD2, RNF138, ATXN7L2, ADAMTS4, GTPBP10, LOC100519606, QRICH2, PDE4B, ARGLU1, TUSC1, PCED1A, SALL1, MED25, RBM42, CELSR3, SPATA6, KIF1C, LOC110255232, CCL11, LOC100154405, REL, TEX14, UTP18,
HMX1, CD68, ACOT6, CNTN1, SNX18, DHODH, FAM171A2, LOC100514009, FRMPD2, HEXIM2, LRFN1, AHSG, AK8, MTMR4, GFER, BANK1, TENM2, CACNA1E, TNIP1, SEMA7A, ZGPAT, FOLH1B, REM1, SPTA1, CAMK2N1,
SERPINA3-2, BFSP1, SLC25A16, PGLYRP4, TBC1D17, DCLK2, ZNF792, MYH14, ABHD10, RRAGD, LOC100520991, ABCF1, ZNF629, DOCK4, NLRC3, INIP, RPUSD3, LOC100157785, DOK7, PDCD7, TAF1B, TESK2, CBLN4, MIR99B, TTLL4,
EIF2B3, NXT1, AGT, DHX40, KCND2, MIGA1, FAM234A, TTBK2, CHRDL2, ZC2HC1A, TNFSF12, LOC100522225, MIRLET7I, ARHGEF1, VASH2, ATOSB, ENTREP2, CRNN, ALOX5AP, BCAM, EMID1, SLC35F3, MAGEF1, DIPK1A, SAE1,
CUL5, EFNB3, ID4, COL4A6, CDKN2A, HNRNPLL, A0A5G2QIM0_PIG, PCSK6, DBF4, SMPD2, PGM2, POLR3B, COL4A5, DALRD3, PAH, ZAN, CLDN14, IRF2BP1, FAM114A2, LOC100739490, CCNE2, BCORL1, MAFF, C9orf131, TLL2,
STK40, EBNA1BP2, TSPO, TRAFD1, SLC27A3, S100A10, GFAP, FTH1, ARL10, SLC17A1, TCEAL1, SYNDIG1, TAF1C, HOXB3, GUF1, ZNF215, NHSL2, FAM110B, ZNF287, UTP14A, TRIM15, LDB3, MTRR, GLT8D2, ECHS1,
TAF10, RPL22, AMBRA1, PIAS4, PDCL, TRPV5, PRRT2, TIMM29, APOO, OSR2, RBM14, HOXD9, TMEM45B, PARD6B, MRPL28, LMO7, SLC18B1, JPH4, TLNRD1, AFG1L, NEURL1, KCNA3, SIM1, PXDC1, RAD51,
FDPS, DPH1, WNK2, ZNF423, ATP4B, UXT, NEDD9, NKX6-1, LMBRD1, MIR100, SPTLC3, IRS4, PYCR2, RFFL, HES3, MANSC4, ADAM15, TMEM151B, TMEM150C, YOD1, PHF14, PNKP, HMGA2, ZNF518A, TARBP2,
BLOC1S5, DMAP1, REV1, SLC49A3, ZDHHC23, DHX36, MIR652, VPS8, TSR2, RNF25, KIAA1143, PDK2, AGAP3, SELENOM, NDUFB6, RASAL1, LIG1, CNTN5, RPUSD1, C1GALT1C1, SEMA6A, TFR2, ELAC1, IFRD2, ZNF45,
EVI5L, SPINT2, POLG, RAP2C, RNLS, DPM2, ABCG1, TLL1, LOC100153925, KCTD11, HOXA4, CYREN, TMEM129, LOC100623999, MARVELD2, PHF1, HK1, ZBTB35, FAM76B, RNF217, DYNC2I2, MGAT4C, ZBTB18, RRS1, TRIM13,
TMEM160, MED10, CDKN2AIP, TMEM201, CHADL, CHL1, CLIC5, A0A5G2QG23_PIG, C1D, ING1, F1ST22_PIG, EIPR1, EZH1, PFDN5, ERBB2, ENSA, VRK3, NPFF, PAPOLG, MIR484, MIR504, RPS27A, TAF13, TGFB1, CARD10,
CCDC15, CDH18, SEPHS1, DIPK2A, DDX20, NMI, PTK7, E4F1, PRSS36, FITM1, MIR32, NFIL3, ST6GALNAC5, CLN5, ESRRB, SLC45A3, DOLPP1, H2AC1, EFCAB6, SFT2D2, RNF114, AIMP2, FGF2, DPPA5, SYT1,
CAPG, PRICKLE2, SKIDA1, ERICH3, ELP5, DMRTA2, KIAA1958, DCTN6, C5orf15, ARHGEF16, ADAM28, SORCS3, TJP2, CDPF1, DHX34, SMYD5, MTERF1, NDRG2, TBCE, VPS37D, ssc-miR-155-3p, POLR1F, LOC100512174, NDUFA1, SFXN2,
F1RYH2_PIG, CDCA7, PRSS53, ADPRH, RNF7, CNOT10, ZFP69B, DDX23, C15orf39, PHF23, OPRK1, SIK1, CTNNBIP1, ZDHHC18, DHRS1, ODR4, C12orf49, DNAJC2, SPINK4, TOR2A, TREM1, ZNF770, OSGEP, FAXDC2, UTP3,
RGS22, TCAP, C6orf52, ZNF787, SLC37A1, MESP1, L3MBTL2, NEFM, TMEM239, RXYLT1, CORO1A, BOK, NCCRP1, NENF, SP7, GEMIN2, SLC35A3, NIPAL4, BLOC1S1, NHLH2, CARD14, RPTOR, P2RY12, PWP2, CERCAM,
CD40LG, AMELX, BRPF3, PPID, PRKAR1B, OXNAD1, PPIL1, GLRB, SLC35E4, AP1S2, WDR4, EOGT, RASL12, BTBD19, PRMT7, STIM2, ACOT7, ASCL4, C20orf27, PICK1, TMEM234, CLEC2B, B3GALT1, TRAF7, MAP3K20,
ZNF583, MGAM2, LMTK1, SFTA2, CSF3R, SLC44A4, PCED1B, LOC110258722, SLC12A7, FUT9, LSAMP, TXNDC17, SIGLEC5, TSTD1, GRAP2, ZCCHC4, TUBGCP2, ITFG2, NSD1, FHIP1B, ALPL, PAK3, AP1G2, ABCD1, ENDOV,
PTH2, ATR, PRKCG, ZNF671, SBSN, KDM8, ANKRD11, NPTXR, ACTR6, KHDC3L, POFUT1, LOC100516631, PRDM15, NIPAL3, TFAM, ssc-miR-92a, PEX13, FGF8, TCAIM, FIGN, CCNYL1, MIR34A, LMCD1, EPHB3, HMCES,
GINS2, PROK1, LRRTM3, ATP8B1, NUDT16, GPR161, SMUG1, MRPL12, CENPC, CTNND2, FOXM1, CEP126, RFLNB, LTBR, ETV3, SPSB3, PCGF5, RAB3IP, SLC45A4, C1GALT1, RPL17-C18orf32, IL18BP, CCL17, ZNF184, KLHL41,
TUFT1, PRDM1, CUL4B, SLC29A4, ENOSF1, UTP20, CC2D1B, TMEM139, PPM1M, PRIM1, ORC6, RNASEK, NT5C, TMEM154, ADAMTS3, DDX47, GGA2, KLHL1, GPT, ADAT1, TRAF2, CCDC69, BLMH, SIDT1, ABTB3,
CRPPA, KCTD12, C11orf1, A1BG, RUSC2, B4GALT2, C3orf67, LRP2, SLX4, SLC43A2, PLP1, TMEM230, SPR, LOC100621521, SPATA2L, RBM12B, CMPK2, SPC25, RRM2, CSMD2, TMCO1, CCDC137, CENPP, DOK5, KCNN4,
STEAP3, ADARB1, NR1H2, EGFLAM, SYBU, EBF4, NAAA, TEX2, PPP1R3C, CELA1, MBD1, FAM170B, MAPK8IP3, UQCRFS1, XIRP2, LARS2, ILKAP, LOC100519177, VANGL1, LOC102164650, HIGD1A, KCNG1, FZD10, TLR8, MECOM,
TIPRL, ACYP1, LOXL3, NPAT, LOC100737060, ALDH1L2, WFDC5, LCMT2, TARS1, MSMB, PTPA, DFFB, KDM4C, TMCC2, ALOX15B, NUDC, PHYHIP, PAX4, GLRX3, PDCD2L, TFF2, STX12, LRRC63, ESRP1, PPP1R26,
SCRN3, ZFP1, CYP39A1, YBX2, PFKFB4, INKA2, RBFOX1, F1RN91_PIG, TFEB, BSPRY, LMTK2, ILF3, A0A5G2QZE0_PIG, ZEB1, ANKMY2, HEXIM1, BLZF1, PTPN23, SLIT2, CLSPN, PDE1C, RBFOX2, FAM178B, MTG1, TFPT,
PRPSAP2, ARHGEF15, ZDHHC15, RWDD3, PLAG1, GP2, IKBKB, NGFR, PPP2R5B, ARMC7, RECQL5, DENND2C, DDX60, RMC1, TCTN2, ZNF624, ANKS1A, ERMARD, MCM9, NOL10, CMAS, LOC100512926, MAST2, SNX2, TRNT1,
LNPK, HPGD, MIR214, AFG2B, UROD, PABPN1L, GMPS, SPCS1, MDGA2, ADA, TMEM266, FBXL6, ZSWIM3, ABCA7, SPAG16, MPZL3, SFI1, METAP1D, EFHC1, PODN, EXOSC2, SLC16A14, PLCG2, PCGF6, FHIP2B,
DENND2D, TXNL4A, CTNNA3, SLC22A3, THYN1, NDUFA5, PSD3, SCN5A, MRPL38, SNTB2, KLHL2, CYP2U1, WDR76, OTUD6B, UOX, IFN-DELTA-5, LOC100624226, F1RF63_PIG, CHRNA3, MIR505, RFC1, VILL, EFCAB12, ACER2, MIR9-1,
PRM2, TUBGCP3, SLC8A2, TGDS, GULP1, MBP, TUBB1, A0A287B4H3_PIG, PELP1, DCAF12, ANXA8, SHARPIN, ZNF582, SPOCK1, NRAP, SART3, ZNF365, ANK1, PKD1, GRM7, KCNH2, C17H20orf96, P2RX6, MFN2, CCDC120,
LOC100517900, TINF2, F1S7L1_PIG, KLHL14, LHFPL1, SLC2A13, DIP2B, N4BP3, DNAJC18, RBM27, KCNE1, XRRA1, DYNC1I2, KASH5, ZNF514, OR51E2, MAD2L2, CNTNAP5, PLIN2, HSD11B2, LYAR, FAM185A, ADAM8, INTS5, TCHP,
ZNF235, CD48, CDC37L1, MRM1, B3GNT4, SEC61G, TMEM107, SETD1A, FIG4, EPB41L5, BTBD8, RANBP17, JMY, TNXB, CFTR, CENPF, NTM, TMEM151A, TTC9B, CWC22, FCN1, NDUFA8, MRM3, CSAD, CNKSR3,
TBPL1, VEGFD, GAREM2, PER1, SNX24, SEPTIN9, THEMIS2, CAPRIN1, SLC35F2, ORAI3, UBE2T, KIF23, SYCN, GASK1A, HAUS7, PHF7, WDR91, CTNNBL1, LYPLA2, PPP5C, AGTPBP1, KCNK17, SPATA6L, ACVRL1, MGAT2,
NCMAP, PTPRZ1, KPNA5, GSS, TAF5, CHFR, LOC100153093, AXIN2, IFNA1, LOC100518330, C1QL3, UCP2, CHGB, LEPROTL1, CLC, ZNF687, METTL25B, VPS26C, GFRA2, RNF135, DLK2, CHODL, EIF2AK3, TRIM68, MERTK,
LOC100737912, IMMP2L, UBN1, PCNP, NUP35, TEX44, TJAP1, FOXI1, TRPM3, ACADM, MIR323, AMOTL2, CD22, BOLA3, MRPS7, ATL1, HDAC4, SELENOO, CKS2, FBLIM1, HSPB9, ADGRG5, PLEKHS1, LRSAM1, FIGLA,
CHN1, MIR149, SSU72, C5orf30, FAM3B, SUSD3, HOXD4, NDE1, RBM23, MIR30D, TMEM178A, MAP2K5, COMTD1, RAD54L2, WNT3, SPRED3, PMM1, CYBC1, FAR2, TMEM25, ZNF23, ETFRF1, FASTK, SDF2L1, DMRTB1,
ITGBL1, ALPK2, ACAD10, LOC100153340, TRIM41, I3LQ36_PIG, ADAT2, NOLC1, NRXN2, REXO1, ANP32E, GSPT2, TES, NKX2-1, SH2D6, C6H19orf33, MIR411, HPSE, RHOBTB3, LRRC24, LOC100157391, MLH3, CD72, FECH, C12H17orf75,
SELL, TNK2, SPRY3, SCN2B, RBM19, CASP10, DDX51, RILPL2, ZNF641, ACOX2, ACBD6, SMPDL3A, KLHL35, CITED4, NPHP1, BCL7A, TUBE1, WDR46, IRAK1BP1, CPSF2, FAM177B, IZUMO1, PPP1R16B, LOC100525318, ADAMTS5,
TTC21A, PALS1, LOC100514986, GABPB2, SEC16B, CA9, PRKAA2, BPI, WHAMM, SMG5, TPM4, SLC15A2, DCTN3, NOC4L, CRYAB, POP1, CYB5D2, PPP1R3D, FGD5, FGFR3, MTCP1, SLC25A53, CD300LG, MIR105-2, FGR,
CTSS, MIR218-1, OGDHL, CARNMT1, ETHE1, ZNF830, TRAPPC13, LPCAT1, LOC110255217, UTF1, NOP2, GNPAT, DVL1, TAMALIN, CPNE5, I3L9Z6_PIG, SP110, NOL6, ARHGAP18, ZMAT1, FRMD1, IL11RA, USP2, PGM3, FBXO3,
LOC100512549, CBFA2T3, AP1AR, VWA1, HAND1, DZIP1, MVK, GRM8, SCIN, BUD23, DUSP13B, RANBP3, SLC16A12, OLFML1, LDLRAD3, MDFIC, PPIH, ZNF175, WDR54, LOC100523624, GABPB1, PGR, PLCH1, ZBTB1, P2RY1,
CFAP300, EBP, RPL10L, TIMM8B, ATXN2L, MCF2, PLEKHB1, PRKDC, CD53, OSR1, ID1, GPATCH4, DUOX2, C2CD2, NELFB, ISM1, MIR429, ACE2, MDFI, SLC2A7, ENPEP, TDP1, AK2, SMC1A, ZNHIT6,
FAM217B, PGAP6, SLC19A2, ARSG, PAK1IP1, RABL6, IL34, TAF6L, MAP3K13, PIK3IP1, OTOS, LOC100152878, F1SUX2_PIG, CIDEC, PRLR, CARD19, LIPT2, ANKRD29, EGLN2, BCKDHB, MGARP, PGAM5, MROH6, TLR9, XKR4,
PCMT1, MYBBP1A, PEX14, MPP7, KLHL31, STRIP2, FAM53C, FCGBP, PPP1R35, KPTN, ACKR5, ZC3H3, STX3, HOXC13, DNAL4, ZMAT5, PSMD14, ZNF276, LHX8, GRIN3A, POLR1A, MCRS1, CNTROB, SATB1, ESPNL,
RABGGTA, ABL1, NTHL1, ZNF250, TGFB3, SH3TC2, SFSWAP, CHCHD10, HOXB2, C14orf119, ZNF467, SNX11, NEDD4, DRC2, SLC9B2, RSPH14, ZNF26, OR6V1, GRIA1, AP5M1, CEP78, SLC13A4, TMOD2, STON2, PLA2G6,
LOC110259162, LAPTM5, KCNG3, LTV1, RAB4B, SYNJ1, KCNB1, NMRAL1, TDRKH, SMARCD3, GPSM3, CRLS1, RUSC1, CCAR2, ADRA2B, KIAA0586, LOC100156766, DNMT1, GRP, NOPCHAP1, GPAT3, EPB41L3, LOC100153240, MICU3, SYNJ2,
ARHGEF7, SH2B1, MYO7A, F1RXJ3_PIG, CD200, LCN6, ZNF713, TBC1D15, ZNF572, LOC100513259, UPP1, APLF, ANKRD33B, RMND1, LEMD2, LMLN, PHKB, UBE2B, SOX11, CCDC191, CATSPERG, ARAP2, ATF5, SRXN1, PTPRU,
KIAA2012, CCDC61, TRUB2, NFYA, DNAJC9, CA2, LOC110258323, SEMA3G, LOC100520042, MNMIP1, MEST, PKP2, MIR324, C5AR2, CYB561, PSMC6, RSAD1, SLC12A9, PTRH1, PTGER3, RIPOR2, DLGAP1, AKT2, RANBP6, PACSIN1,
SRPK2, RSPO3, SHPRH, KLF9, HAND2, GIGYF2, UCK1, ANO9, PTPN7, RBM15B, TAF3, GALNT16, SERPINB1, NR1I2, A0A287AP59_PIG, CRELD1, CUTC, SLC25A40, STX11, NUDT17, HTR3A, MN1, OCIAD2, STRIP1, LOC100516891,
CHI3L1, WIPF3, ATOH8, BCAT1, RHBDL1, CD69, EFS, WDR87, PMS2, CFAP20, NAPB, SLCO1A2, HAPLN3, PPTC7, TMEM181, TRIM45, EEF2K, CEP57L1, MSX1, HOXB1, E2F3, HPS5, ONECUT2, SOD2, DYRK3,
ARK2C, ALG12, OBI1, HYAL2, TSSK3, CCL24, C6orf62, PSMD9, ARHGAP24, METTL21A, PTPRC, GPATCH1, PARVB, EEF2KMT, SGTB, PKD2L1, FAAH, CDCA2, TPRG1L, TFE3, A0A287AW63_PIG, CCDC102A, FOXI2, DLL3, CRTAC1,
KIFC1, MTAP, ARHGAP11A, CLDN17, IPO4, SDCCAG8, TRIM65, ZBTB26, NFX1, EPHB4, TBATA, CA13, NACAD, HMGB2, DENND2B, ZNF395, PRKRA, LOC100622415, NDUFAF6, JPH2, ENPP4, RHOD, UBXN2A, LOC110256581, HTT

Term: ovary
One of the typically paired essential female reproductive organs that produce eggs and in vertebrates female sex hormones.
Identifier: BTO:0000975
Parent terms: is a female reproductive gland; is a internal female genital organ
